Disease: eosinophilic esophagitis
Species: Danio rerio
Database: Alliance of Genome Resources disease annotations
Description: An esophagitis characterized by inflammation involving eosinophils located in esophagus.
Identifier: DOID:13922
Synonyms: EE; EOE1; EOE2; Eosinophilic Chronic Esophagitides; Eosinophilic Chronic Esophagitis; Eosinophilic Esophagitides
Parent terms: is a esophagitis; is a Eosinophilia; is a Immediate Hypersensitivity
Evidence codes: IEA electronic annotation

Associated genes (14):
- ankrd27 (ankyrin repeat domain 27 (VPS9 domain)): implicated via orthology, IEA based on ANKRD27 (Hsa)
- cd40lg (CD40 ligand): marker via orthology, IEA based on CD40LG (Hsa)
- cyp2y3 (cytochrome P450, family 2, subfamily Y, polypeptide 3): implicated via orthology, IEA based on CYP2C19 (Hsa)
- pecam1a (platelet and endothelial cell adhesion molecule 1a): marker via orthology, IEA based on PECAM1 (Hsa)
- pecam1b (platelet and endothelial cell adhesion molecule 1b): marker via orthology, IEA based on PECAM1 (Hsa)
- rnasel2 (ribonuclease like 2): marker via orthology, IEA based on ANG (Hsa)
- rnasel3 (ribonuclease like 3): marker via orthology, IEA based on ANG (Hsa)
- si:ch211-202f3.3 (si:ch211-202f3.3): marker via orthology, IEA based on CAPN14 (Hsa)
- si:ch211-202f3.4 (si:ch211-202f3.4): marker via orthology, IEA based on CAPN14 (Hsa)
- si:zfos-411a11.2 (si:zfos-411a11.2): implicated via orthology, IEA based on CYP2C19 (Hsa)
- tgfb1a (transforming growth factor, beta 1a): implicated via orthology, IEA based on TGFB1 (Hsa)
- tgfb1b (transforming growth factor, beta 1b): implicated via orthology, IEA based on TGFB1 (Hsa)
- zgc:136872 (zgc:136872): marker via orthology, IEA based on CAPN14 (Hsa)
- zgc:162184 (zgc:162184): marker via orthology, IEA based on CAPN14 (Hsa)
